# cellular response to interleukin-18

Organism: Mus musculus
Source: Gene Ontology annotations
Aspect: biological process
Evidence codes: IDA direct assay; IMP mutant phenotype

Any process that results in a change in state or activity of a cell (in terms of movement, secretion, enzyme production, gene expression, etc.) as a result of an interleukin-18 stimulus.

Genes annotated directly (2):
- Ifng (interferon gamma): acts upstream of or within, IDA (occurs in T-helper 17 cell) PMID:19666510
- Il18rap (interleukin 18 receptor accessory protein): acts upstream of or within, IMP PMID:15843532

Further genes annotated to more specific terms (11):
Akt1 Casp1 Casp3 Gsdmd Il18 Il18r1 Nek7 Nlrp3 Nlrp6 Pdgfb Pik3r1

Identifier: GO:0071351
Synonyms: cellular response to IL-18
Parent terms: is a response to interleukin-18; is a cellular response to cytokine stimulus
Child terms with annotated genes: interleukin-18-mediated signaling pathway (12)
